# epiboly involved in gastrulation with mouth forming second (GO:0055113)

Organism: Danio rerio
Source: FishEnrichr library GO Biological Process 2018
Set type: genes annotated to a Gene Ontology biological process

Genes (46):
aplnra, apoa2, arf6b, arhgef7b, cacnb4a, cacnb4b, cdh1, cdk5rap3, celsr2, cfl1, chuk, cldne, cyth1a, cyth1b, cyth3a, cyth4a, diaph2, dsc2l, dsg2.1, epcam, gna12a, gna13a, gna13b, hs2st1a, lta4h,
ltb4r, map9, mapkapk2a, megf8, mxtx2, npc1, pcdh18a, pfn1, pou5f3, prnpb, rab5ab, rhov, rnf111, satb2, sdc2, sdc3, sdc4, sdcbp2, slc39a10, sox19b, tnfsf18
